PTPRG (Homo sapiens): relations recorded in MSigDB transcription factor motif sets

PTPRG has its expression controlled by CEBPG; DBP; ELK1; ETS2; FOXA1; GATA1; GATA6; HNF4A; LEF1; MAZ; MTF1; NR2F2; PAX4; POU2F1; POU3F2; PPARA; TFAP2A; TFAP2C; TP53; VSX1; ZBTB14.